Organism: Homo sapiens
Source: Enrichr library Rummagene kinases
Set type: gene sets mined from supplementary tables of open-access papers
Resource: https://rummagene.com/

Genes (74):
ACO2, ADARB1, ARCN1, ARF4, ATF4, ATXN1, B2M, B4GALT3, CCR2, CERS6, CKAP4, CNKSR1, CNP, DERL1, DIPK1A, ERC1, ERGIC2, FBH1, FICD, GALNT2, GORASP2, HDAC1, HERPUD1, ITGB7, JSRP1,
LAP3, LMAN2, MAN1A1, MAN1B1, MCC, MGAT2, NUGGC, PAM, PDIA4, PDXK, PHKA2, PIGT, PREB, PTPN12, QPCTL, RAB37, RCN1, RUBCNL, SCN3A, SEC24D, SERP1, SERPINB9, SLC16A14, SLC1A4, SLC1A5,
SLC25A23, SLC30A7, SLC33A1, SLC38A10, SLC38A5, SLC39A14, SPATS2, SPCS1, SRPRB, SSR3, ST6GALNAC4, ST7, TARS1, TBXAS1, TM9SF2, TXNDC11, UAP1, UBE2J1, UGGT2, USO1, WARS1, XBP1, YIPF5, YWHAG

Set: PMC3728595-srep02327-s1.pdf-10-JAK1 JAK1
Study: PMC3728595
